# 5'-3' exonuclease activity

Organism: Arabidopsis thaliana
Source: Gene Ontology annotations
Aspect: molecular function
Evidence codes: IBA biological aspect of ancestor; IDA direct assay; IEA electronic annotation

Catalysis of the hydrolysis of ester linkages within nucleic acids by removing nucleotide residues from the 5' end.

Genes annotated directly (5):
- AT1G34380 (5'-3' exonuclease family protein): enables, IEA
- AT1G48360 (zinc ion binding/nucleic acid binding/hydrolase): enables, IBA
- AT3G52050 (5'-3' exonuclease family protein): enables, IEA
- AT5G26680 (5'-3' exonuclease family protein): enables, IEA; IBA
- emb2746 (RNA-metabolising metallo-beta-lactamase family protein): enables, IDA PMID:22033332; IBA

Further genes annotated to more specific terms (12):
AT1G18090, AT1G19025, AT1G29630, AT2G13840, AT2G45700, AT4G17620, AT5G60370, CPSF73-I, SNM1, XRN2, XRN3, XRN4

Identifier: GO:0008409
Parent terms: is a exonuclease activity
Child terms with annotated genes: 5'-3' RNA exonuclease activity (6); 5'-3' DNA exonuclease activity (7)
